# PMC3985196-317853.f1.pdf-56-PTK2 PTK2

Organism: Homo sapiens
Source: Enrichr library Rummagene kinases
Set type: gene sets mined from supplementary tables of open-access papers
Resource: https://rummagene.com/

Genes (16):
- BIRC3 (baculoviral IAP repeat containing 3)
- BMP4 (bone morphogenetic protein 4)
- CDC20 (cell division cycle 20)
- CXCL1 (C-X-C motif chemokine ligand 1)
- CXCL2 (C-X-C motif chemokine ligand 2)
- CXCL3 (C-X-C motif chemokine ligand 3)
- CYFIP2 (cytoplasmic FMR1 interacting protein 2)
- DCN (decorin)
- FGF7 (fibroblast growth factor 7)
- GNG11 (G protein subunit gamma 11)
- GRIA3 (glutamate ionotropic receptor AMPA type subunit 3)
- GRK5 (G protein-coupled receptor kinase 5)
- IQGAP3 (IQ motif containing GTPase activating protein 3)
- IRAK3 (interleukin 1 receptor associated kinase 3)
- SFRP1 (secreted frizzled related protein 1)
- WEE1 (WEE1 G2 checkpoint kinase)

Study: PMC3985196
